Organism: Homo sapiens
Source: miEAA, MNDR precursor

microRNAs (18):
hsa-mir-214, hsa-mir-27a, hsa-mir-20a, hsa-mir-494, hsa-mir-21, hsa-mir-199a-1, hsa-mir-223, hsa-mir-194-1, hsa-let-7e, hsa-mir-874, hsa-mir-133a-1, hsa-mir-187, hsa-mir-7-1, hsa-mir-194-2, hsa-mir-145, hsa-mir-192, hsa-mir-199a-2, hsa-mir-146a

microRNA set: Ischemia-reperfusion injury
